# T cell, Tonsil

Organism: Homo sapiens
Source: CellMarker 2.0
Tissue: Tonsil
Condition: normal

Marker genes (2):
- CD3: experiment (PMID 8145036)
- CD45RO: experiment (PMID 1701954)

Cell Ontology: CL:0000084
Papers: Comparison of monoclonal antibodies reactive with lymphocyte subsets in routinely fixed paraffin-embedded material: flow cytometric analyses, immunoperoxidase staining and influence of fixatives. Acta medica Okayama 1990 (PMID 1701954) | Functionally active Epstein-Barr virus-transformed follicular dendritic cell-like cell lines. The Journal of experimental medicine 1994 (PMID 8145036)
